Organism: Sus scrofa
Source: Gene Ontology annotations
Aspect: biological process
Evidence codes: IEA electronic annotation

Genes annotated directly (1):
- SOD3 (superoxide dismutase 3): involved in, IEA

Further genes annotated to more specific terms (10):
CYB5B, CYB5R3, CYGB, CYP1B1, MTARC1, NOS1, NOS2, NOS3, POR, SPR

GO term: nitric oxide metabolic process
The chemical reactions and pathways involving nitric oxide, nitrogen monoxide (NO), a colorless gas only slightly soluble in water.
Identifier: GO:0046209
Synonyms: nitric oxide metabolism
Parent terms: is a reactive nitrogen species metabolic process
Child terms with annotated genes: nitric oxide biosynthetic process (9); nitric oxide catabolic process (1)
